Organism: Saccharomyces cerevisiae S288C
Source: Saccharomyces Genome Database phenotype annotations (part 1 of 2)

Genes whose perturbation gives this phenotype (421):
- CHO1: null, systematic mutation set, slight to moderate growth inhibition relative to wt PMID:38419072
- SRB2: null, systematic mutation set, slight to moderate growth inhibition relative to wt PMID:38419072
- THP1: null, systematic mutation set, slight to moderate growth inhibition relative to wt PMID:38419072
- KTI11: null, systematic mutation set, slight to moderate growth inhibition relative to wt PMID:38419072
- NUP84 (Nup84p): null, systematic mutation set, slight to moderate growth inhibition relative to wt PMID:38419072
- GLO3: null, systematic mutation set, slight to moderate growth inhibition relative to wt PMID:38419072
- BUD28: null, systematic mutation set, slight to moderate growth inhibition relative to wt PMID:38419072
- RMD8: null, systematic mutation set, slight to moderate growth inhibition relative to wt PMID:38419072
- GAL11: null, systematic mutation set, no growth observed relative to wt PMID:38419072
- YJR114W: null, systematic mutation set, slight to moderate growth inhibition relative to wt PMID:38419072
- SRB5: null, systematic mutation set, slight to moderate growth inhibition relative to wt PMID:38419072
- AIM4: null, systematic mutation set, slight to moderate growth inhibition relative to wt PMID:38419072
- AIM10: null, systematic mutation set, slight to moderate growth inhibition relative to wt PMID:38419072
- MED1: null, systematic mutation set, slight to moderate growth inhibition relative to wt PMID:38419072
- RAD59: null, systematic mutation set, slight to moderate growth inhibition relative to wt PMID:38419072
- ECM33: null, systematic mutation set, slight to moderate growth inhibition relative to wt PMID:38419072
- RBS1: null, systematic mutation set, slight to moderate growth inhibition relative to wt PMID:38419072
- KSS1: null, systematic mutation set, slight to moderate growth inhibition relative to wt PMID:38419072
- YJR018W: null, systematic mutation set, slight to moderate growth inhibition relative to wt PMID:38419072
- ATP10: null, systematic mutation set, slight to moderate growth inhibition relative to wt PMID:38419072
- VMA21: null, systematic mutation set, slight to moderate growth inhibition relative to wt PMID:38419072
- BUD21: null, systematic mutation set, slight to moderate growth inhibition relative to wt PMID:38419072
- DOA4: null, systematic mutation set, slight to moderate growth inhibition relative to wt PMID:38419072
- NAM2: null, systematic mutation set, slight to moderate growth inhibition relative to wt PMID:38419072
- IBA57: null, systematic mutation set, slight to moderate growth inhibition relative to wt PMID:38419072
- RVS167: null, systematic mutation set, slight to moderate growth inhibition relative to wt PMID:38419072
- HIT1: null, systematic mutation set, slight to moderate growth inhibition relative to wt PMID:38419072
- SSO2 (syntaxin): null, systematic mutation set, slight to moderate growth inhibition relative to wt PMID:38419072
- BRE5 (Bre5p): null, systematic mutation set, slight to moderate growth inhibition relative to wt PMID:38419072
- MRP4: null, systematic mutation set, slight to moderate growth inhibition relative to wt PMID:38419072
- FRE8: null, systematic mutation set, slight to moderate growth inhibition relative to wt PMID:38419072
- ELP6: null, systematic mutation set, slight to moderate growth inhibition relative to wt PMID:38419072
- PRO1: null, systematic mutation set, no growth observed relative to wt PMID:38419072
- CCR4: null, systematic mutation set, slight to moderate growth inhibition relative to wt PMID:38419072
- RSM26: null, systematic mutation set, slight to moderate growth inhibition relative to wt PMID:38419072
- VMA11: null, systematic mutation set, slight to moderate growth inhibition relative to wt PMID:38419072
- ELO2: null, systematic mutation set, slight to moderate growth inhibition relative to wt PMID:38419072
- ARO1: null, systematic mutation set, slight to moderate growth inhibition relative to wt PMID:38419072
- PFK2: null, systematic mutation set, no growth observed relative to wt PMID:38419072
- ATG20: null, systematic mutation set, slight to moderate growth inhibition relative to wt PMID:38419072
- SSN3: null, systematic mutation set, slight to moderate growth inhibition relative to wt PMID:38419072
- ZWF1: null, systematic mutation set, slight to moderate growth inhibition relative to wt PMID:38419072
- BUD31: null, systematic mutation set, slight to moderate growth inhibition relative to wt PMID:38419072
- NGG1: null, systematic mutation set, slight to moderate growth inhibition relative to wt PMID:38419072
- ATP11: null, systematic mutation set, slight to moderate growth inhibition relative to wt PMID:38419072
- CDC73: null, systematic mutation set, slight to moderate growth inhibition relative to wt PMID:38419072
- YGL218W: null, systematic mutation set, slight to moderate growth inhibition relative to wt PMID:38419072
- ALF1: null, systematic mutation set, slight to moderate growth inhibition relative to wt PMID:38419072
- TRP5: null, systematic mutation set, slight to moderate growth inhibition relative to wt PMID:38419072
- LDB17: null, systematic mutation set, slight to moderate growth inhibition relative to wt PMID:38419072
- MTC1: null, systematic mutation set, slight to moderate growth inhibition relative to wt PMID:38419072
- YGL024W: null, systematic mutation set, no growth observed relative to wt PMID:38419072
- SNF1: null, systematic mutation set, slight to moderate growth inhibition relative to wt PMID:38419072
- RIC1: null, systematic mutation set, slight to moderate growth inhibition relative to wt PMID:38419072
- RPL2B: null, systematic mutation set, slight to moderate growth inhibition relative to wt PMID:38419072
- GCR2: null, systematic mutation set, slight to moderate growth inhibition relative to wt PMID:38419072
- CTK1 (cyclin-dependent serine/threonine protein kinase CTK1): null, systematic mutation set, slight to moderate growth inhibition relative to wt PMID:38419072
- VPS20: null, systematic mutation set, slight to moderate growth inhibition relative to wt PMID:38419072
- PET122: null, systematic mutation set, slight to moderate growth inhibition relative to wt PMID:38419072
- SLM5 (asparagine--tRNA ligase SLM5): null, systematic mutation set, slight to moderate growth inhibition relative to wt PMID:38419072
- RPP1A: null, systematic mutation set, slight to moderate growth inhibition relative to wt PMID:38419072
- BAP2: null, systematic mutation set, slight to moderate growth inhibition relative to wt PMID:38419072
- CYS4: null, systematic mutation set, slight to moderate growth inhibition relative to wt PMID:38419072
- RPS19B: null, systematic mutation set, slight to moderate growth inhibition relative to wt PMID:38419072
- BEM2: null, systematic mutation set, slight to moderate growth inhibition relative to wt PMID:38419072
- TKL1 (transketolase TKL1): null, systematic mutation set, slight to moderate growth inhibition relative to wt PMID:38419072
- TAF14: null, systematic mutation set, slight to moderate growth inhibition relative to wt PMID:38419072
- CBS2: null, systematic mutation set, slight to moderate growth inhibition relative to wt PMID:38419072
- SFP1: null, systematic mutation set, slight to moderate growth inhibition relative to wt PMID:38419072
- VPS28: null, systematic mutation set, slight to moderate growth inhibition relative to wt PMID:38419072
- MRPL20: null, systematic mutation set, slight to moderate growth inhibition relative to wt PMID:38419072
- RPL16B: null, systematic mutation set, slight to moderate growth inhibition relative to wt PMID:38419072
- FKS1: null, systematic mutation set, slight to moderate growth inhibition relative to wt PMID:38419072
- ARC18: null, systematic mutation set, slight to moderate growth inhibition relative to wt PMID:38419072
- EAP1 (Eap1p): null, systematic mutation set, slight to moderate growth inhibition relative to wt PMID:38419072
- OST4: null, systematic mutation set, slight to moderate growth inhibition relative to wt PMID:38419072
- RPN4 (stress-regulated transcription factor RPN4): null, systematic mutation set, slight to moderate growth inhibition relative to wt PMID:38419072
- ADH1: null, systematic mutation set, no growth observed relative to wt PMID:38419072
- ERG28: null, systematic mutation set, no growth observed relative to wt PMID:38419072
- COQ6: null, systematic mutation set, slight to moderate growth inhibition relative to wt PMID:38419072
- VMA1: null, systematic mutation set, slight to moderate growth inhibition relative to wt PMID:38419072
- RAI1: null, systematic mutation set, slight to moderate growth inhibition relative to wt PMID:38419072
- YDR433W: null, systematic mutation set, slight to moderate growth inhibition relative to wt PMID:38419072
- YKL118W: null, systematic mutation set, slight to moderate growth inhibition relative to wt PMID:38419072
- RSA1: null, systematic mutation set, slight to moderate growth inhibition relative to wt PMID:38419072
- CTK3: null, systematic mutation set, slight to moderate growth inhibition relative to wt PMID:38419072
- XRN1: null, systematic mutation set, slight to moderate growth inhibition relative to wt PMID:38419072
- LAS21: null, systematic mutation set, slight to moderate growth inhibition relative to wt PMID:38419072
- VPS3: null, systematic mutation set, slight to moderate growth inhibition relative to wt PMID:38419072
- VPS27: null, systematic mutation set, slight to moderate growth inhibition relative to wt PMID:38419072
- ILM1: null, systematic mutation set, slight to moderate growth inhibition relative to wt PMID:38419072
- VPS65: null, systematic mutation set, slight to moderate growth inhibition relative to wt PMID:38419072
- AKR1 (palmitoyltransferase AKR1): null, systematic mutation set, no growth observed relative to wt PMID:38419072
- UAF30 (Uaf30p): null, systematic mutation set, slight to moderate growth inhibition relative to wt PMID:38419072
- MDJ1: null, systematic mutation set, no growth observed relative to wt PMID:38419072
- ATP1: null, systematic mutation set, slight to moderate growth inhibition relative to wt PMID:38419072
- COX6: null, systematic mutation set, slight to moderate growth inhibition relative to wt PMID:38419072
- SST2: null, systematic mutation set, slight to moderate growth inhibition relative to wt PMID:38419072
- HAA1: null, classical genetics PMID:16176797
- EOS1: null, systematic mutation set, slight to moderate growth inhibition relative to wt PMID:38419072
- ROX1: null, systematic mutation set, slight to moderate growth inhibition relative to wt PMID:38419072
- REI1: null, systematic mutation set, slight to moderate growth inhibition relative to wt PMID:38419072
- TOM5: null, systematic mutation set, slight to moderate growth inhibition relative to wt PMID:38419072
- CSE2: null, systematic mutation set, slight to moderate growth inhibition relative to wt PMID:38419072
- YOR331C: null, systematic mutation set, slight to moderate growth inhibition relative to wt PMID:38419072
- URM1: null, systematic mutation set, slight to moderate growth inhibition relative to wt PMID:38419072
- GSF2: null, systematic mutation set, slight to moderate growth inhibition relative to wt PMID:38419072
- DSS1: null, systematic mutation set, slight to moderate growth inhibition relative to wt PMID:38419072
- MGM1: null, systematic mutation set, slight to moderate growth inhibition relative to wt PMID:38419072
- UBP3: null, systematic mutation set, slight to moderate growth inhibition relative to wt PMID:38419072
- VPS16: null, systematic mutation set, no growth observed relative to wt PMID:38419072
- HUR1: null, systematic mutation set, slight to moderate growth inhibition relative to wt PMID:38419072
- ERG2: null, systematic mutation set, no growth observed relative to wt PMID:38419072
- SAC1 (phosphatidylinositol-3-phosphatase SAC1): null, systematic mutation set, no growth observed relative to wt PMID:38419072
- PDR12: null, systematic mutation set, no growth observed relative to wt PMID:38419072
- YFR035C: null, systematic mutation set, slight to moderate growth inhibition relative to wt PMID:38419072
- MRPL38: null, systematic mutation set, slight to moderate growth inhibition relative to wt PMID:38419072
- VPS52: null, systematic mutation set, slight to moderate growth inhibition relative to wt PMID:38419072
- MGA2: null, systematic mutation set, slight to moderate growth inhibition relative to wt PMID:38419072
- DEG1: null, systematic mutation set, slight to moderate growth inhibition relative to wt PMID:38419072
- MRPL15: null, systematic mutation set, slight to moderate growth inhibition relative to wt PMID:38419072
- LSM7: null, systematic mutation set, slight to moderate growth inhibition relative to wt PMID:38419072
- SGF73: null, systematic mutation set, slight to moderate growth inhibition relative to wt PMID:38419072
- RPS17A: null, systematic mutation set, slight to moderate growth inhibition relative to wt PMID:38419072
- YLR264C-A: null, systematic mutation set, slight to moderate growth inhibition relative to wt PMID:38419072
- SNX41: null, systematic mutation set, slight to moderate growth inhibition relative to wt PMID:38419072
- GTR1 (Rag GTPase GTR1): null, systematic mutation set, slight to moderate growth inhibition relative to wt PMID:38419072
- GLY1: null, systematic mutation set, slight to moderate growth inhibition relative to wt PMID:38419072
- SLG1: null, systematic mutation set, slight to moderate growth inhibition relative to wt PMID:38419072
- MNN9: null, systematic mutation set, no growth observed relative to wt PMID:38419072
- PTC7 (type 2C protein phosphatase PTC7): null, systematic mutation set, slight to moderate growth inhibition relative to wt PMID:38419072
- GEP4: null, systematic mutation set, slight to moderate growth inhibition relative to wt PMID:38419072
- RSM19: null, systematic mutation set, no growth observed relative to wt PMID:38419072
- YME1: null, systematic mutation set, slight to moderate growth inhibition relative to wt PMID:38419072
- BUD25: null, systematic mutation set, slight to moderate growth inhibition relative to wt PMID:38419072
- POP2: null, systematic mutation set, slight to moderate growth inhibition relative to wt PMID:38419072
- OAR1: null, systematic mutation set, slight to moderate growth inhibition relative to wt PMID:38419072
- SSQ1: null, systematic mutation set, no growth observed relative to wt PMID:38419072
- MDM20: null, systematic mutation set, slight to moderate growth inhibition relative to wt PMID:38419072
- NAS2: null, systematic mutation set, slight to moderate growth inhibition relative to wt PMID:38419072
- TGS1: null, systematic mutation set, slight to moderate growth inhibition relative to wt PMID:38419072
- GND1 (phosphogluconate dehydrogenase (decarboxylating) GND1): null, systematic mutation set, no growth observed relative to wt PMID:38419072
- TRP3: null, systematic mutation set, slight to moderate growth inhibition relative to wt PMID:38419072
- IRC13: null, systematic mutation set, slight to moderate growth inhibition relative to wt PMID:38419072
- RPS7A: null, systematic mutation set, slight to moderate growth inhibition relative to wt PMID:38419072
- VPH2: null, systematic mutation set, slight to moderate growth inhibition relative to wt PMID:38419072
- RPS30B: null, systematic mutation set, slight to moderate growth inhibition relative to wt PMID:38419072
- MRPL24 (mitochondrial 54S ribosomal protein bL28m MRPL24): null, systematic mutation set, slight to moderate growth inhibition relative to wt PMID:38419072
- HDA2: null, systematic mutation set, slight to moderate growth inhibition relative to wt PMID:38419072
- SIN3: null, systematic mutation set, slight to moderate growth inhibition relative to wt PMID:38419072
- BST1: null, systematic mutation set, slight to moderate growth inhibition relative to wt PMID:38419072
- DBF2: null, systematic mutation set, slight to moderate growth inhibition relative to wt PMID:38419072
- IFM1: null, systematic mutation set, slight to moderate growth inhibition relative to wt PMID:38419072
- DIA2: null, systematic mutation set, slight to moderate growth inhibition relative to wt PMID:38419072
- MRP2: null, systematic mutation set, slight to moderate growth inhibition relative to wt PMID:38419072
- RPL12B: null, systematic mutation set, slight to moderate growth inhibition relative to wt PMID:38419072
- SWI3: null, systematic mutation set, slight to moderate growth inhibition relative to wt PMID:38419072
- HPR1: null, systematic mutation set, slight to moderate growth inhibition relative to wt PMID:38419072
- CIK1: null, systematic mutation set, slight to moderate growth inhibition relative to wt PMID:38419072
- SHE4: null, systematic mutation set, no growth observed relative to wt PMID:38419072
- BUD13: null, systematic mutation set, slight to moderate growth inhibition relative to wt PMID:38419072
- BIL1: null, systematic mutation set, slight to moderate growth inhibition relative to wt PMID:38419072
- MRS1: null, systematic mutation set, slight to moderate growth inhibition relative to wt PMID:38419072
- AQR1: null, classical genetics PMID:11922628
- ADA2 (chromatin-binding transcription regulator ADA2): null, systematic mutation set, slight to moderate growth inhibition relative to wt PMID:38419072
- YBR196C-B: null, systematic mutation set, slight to moderate growth inhibition relative to wt PMID:38419072
- OCH1: null, systematic mutation set, no growth observed relative to wt PMID:38419072
- VPS33: null, systematic mutation set, slight to moderate growth inhibition relative to wt PMID:38419072
- NUP133: null, systematic mutation set, slight to moderate growth inhibition relative to wt PMID:38419072
- RPL27A: null, systematic mutation set, slight to moderate growth inhibition relative to wt PMID:38419072
- UFO1: null, systematic mutation set, slight to moderate growth inhibition relative to wt PMID:38419072
- YDL032W: null, systematic mutation set, slight to moderate growth inhibition relative to wt PMID:38419072
- PAU2: null, systematic mutation set, slight to moderate growth inhibition relative to wt PMID:38419072
- COQ5 (2-hexaprenyl-6-methoxy-1,4-benzoquinone methyltransferase): null, systematic mutation set, slight to moderate growth inhibition relative to wt PMID:38419072
- SOH1: null, systematic mutation set, slight to moderate growth inhibition relative to wt PMID:38419072
- SUB1: null, systematic mutation set, slight to moderate growth inhibition relative to wt PMID:38419072
- VPS63: null, systematic mutation set, slight to moderate growth inhibition relative to wt PMID:38419072
- MRT4 (ribosome assembly factor MRT4): null, systematic mutation set, slight to moderate growth inhibition relative to wt PMID:38419072
- NAT3: null, systematic mutation set, slight to moderate growth inhibition relative to wt PMID:38419072
- AIM22: null, systematic mutation set, slight to moderate growth inhibition relative to wt PMID:38419072
- MEF1: null, systematic mutation set, slight to moderate growth inhibition relative to wt PMID:38419072
- RPP2B: null, systematic mutation set, slight to moderate growth inhibition relative to wt PMID:38419072
- RML2: null, systematic mutation set, slight to moderate growth inhibition relative to wt PMID:38419072
- POS5: null, systematic mutation set, slight to moderate growth inhibition relative to wt PMID:38419072
- YLR198C: null, systematic mutation set, slight to moderate growth inhibition relative to wt PMID:38419072
- RPL31A: null, systematic mutation set, slight to moderate growth inhibition relative to wt PMID:38419072
- CBP3: null, systematic mutation set, slight to moderate growth inhibition relative to wt PMID:38419072
- APQ12: null, systematic mutation set, slight to moderate growth inhibition relative to wt PMID:38419072
- DUG2: null, systematic mutation set, slight to moderate growth inhibition relative to wt PMID:38419072
- YJL175W: null, systematic mutation set, slight to moderate growth inhibition relative to wt PMID:38419072
- SPR6: null, systematic mutation set, slight to moderate growth inhibition relative to wt PMID:38419072
- YKL169C: null, systematic mutation set, slight to moderate growth inhibition relative to wt PMID:38419072
- ATP12: null, systematic mutation set, slight to moderate growth inhibition relative to wt PMID:38419072
- YBL100C: null, systematic mutation set, slight to moderate growth inhibition relative to wt PMID:38419072
- CAL4: null, systematic mutation set, slight to moderate growth inhibition relative to wt PMID:38419072
- ERD1: null, systematic mutation set, slight to moderate growth inhibition relative to wt PMID:38419072
- SNF8: null, systematic mutation set, slight to moderate growth inhibition relative to wt PMID:38419072
- LOC1: null, systematic mutation set, no growth observed relative to wt PMID:38419072
- THO2: null, systematic mutation set, slight to moderate growth inhibition relative to wt PMID:38419072
- PMR1: null, systematic mutation set, slight to moderate growth inhibition relative to wt PMID:38419072
- CAX4: null, systematic mutation set, slight to moderate growth inhibition relative to wt PMID:38419072
- ADK1: null, systematic mutation set, slight to moderate growth inhibition relative to wt PMID:38419072
- GTF1: null, systematic mutation set, slight to moderate growth inhibition relative to wt PMID:38419072
- REF2: null, systematic mutation set, slight to moderate growth inhibition relative to wt PMID:38419072
- VPS34: null, systematic mutation set, no growth observed relative to wt PMID:38419072
- BUD27 (prefoldin-like protein): null, systematic mutation set, slight to moderate growth inhibition relative to wt PMID:38419072
- RPS21B: null, systematic mutation set, slight to moderate growth inhibition relative to wt PMID:38419072
- VMA16: null, systematic mutation set, slight to moderate growth inhibition relative to wt PMID:38419072
- KCS1: null, systematic mutation set, slight to moderate growth inhibition relative to wt PMID:38419072
- YDJ1: null, systematic mutation set, slight to moderate growth inhibition relative to wt PMID:38419072

Phenotype: resistance to chemicals: decreased (butyric acid)
Parent terms: is a resistance to chemicals: decreased
